PMC7864206 F1
Homo sapiens, Enrichr library PFOCR Pathways 2023

Study: PMC7864206
Set type: genes read from a pathway figure of a published paper
Resource: https://pfocr.wikipathways.org/

Genes (9):
SCUBE2, GLI2, GLI1, GLI3, HHAT, SMO, PTCH1, DISP1, SUFU
